RP1-43E13.2
Homo sapiens, miEAA, NPInter mature

microRNAs (6):
hsa-miR-367-3p hsa-miR-217-5p hsa-miR-92b-3p hsa-miR-363-5p hsa-miR-92a-1-5p hsa-miR-25-3p
